transcription elongation-coupled chromatin remodeling
Xenopus laevis, Gene Ontology annotations

A chromatin remodeling process that reestablishes the chromatin structure following the passage of RNA polymerase II during transcription elongation, thus preventing cryptic transcription initiation.

Identifier: GO:0140673
Synonyms: co-transcriptional chromatin reassembly; euchromatin maintenance during transcription elongation; maintenance of chromatin integrity during transcription elongation by RNAPII; maintenance of transcriptionally active chromatin during transcription elongation; transcription elongation coupled chromatin remodeling; transcriptional elongation-coupled chromatin remodeling
Parent terms: is a chromatin remodeling; part of transcription elongation by RNA polymerase II
Aspect: biological process
Evidence codes: IEA electronic annotation

Genes annotated directly (2):
- supt4h1.L (SPT4 homolog, DSIF elongation factor subunit L homeolog): acts upstream of or within, IEA
- supt6h.L (SPT6 homolog, histone chaperone L homeolog): acts upstream of or within, IEA
